Gene set: Sporozoite
Species: Homo sapiens
Database: Enrichr library Jensen TISSUES
Set type: genes or proteins expressed in a tissue or cell type
Resource: http://tissues.jensenlab.org/

Genes (22):
MT-CO1 DDX41 NKTR SENP7 PARVA MAGEB5 CD81 CSPP1 H2BC21 CD4 18S NANP CD8A SPAG1 HSPB6 CEMP1 FRMD7 COQ2 BAG1 IL2 MT-CYB IFNG
